Organism: Mus musculus
Source: MSigDB 2026.2.Mm, GO molecular function

Members (8):
Cirbp, Utp23, Map3k20, Mrps6, Mrps18c, Rps3, Mrps18a, Nsun4

Set: GOMF_SMALL_RIBOSOMAL_SUBUNIT_RRNA_BINDING
small ribosomal subunit rRNA binding
Exact source: GO:0070181
